# NONHSAG031712

Organism: Homo sapiens
Source: miEAA, NPInter precursor

microRNAs (4):
hsa-mir-148a, hsa-mir-32, hsa-mir-148b, hsa-mir-320a
